Organism: Homo sapiens
Source: Probes & Drugs

Targets (11):
- CYP2C19 (cytochrome P450 family 2 subfamily C member 19): biochemical pActivity 5.65
- CYP2C9 (cytochrome P450 family 2 subfamily C member 9): biochemical pActivity 5.05
- MEN1 (menin 1): biochemical pActivity 4.7
- KMT2A (lysine methyltransferase 2A): biochemical pActivity 4.7
- RORC (RAR related orphan receptor C): biochemical pActivity 4.95
- IMPA1 (inositol monophosphatase 1): biochemical pActivity 4.55
- AMPC: biochemical pActivity 5.5
- MAPT (microtubule associated protein tau): biochemical pActivity 4.65
- CYP2D6 (cytochrome P450 family 2 subfamily D member 6 (gene/pseudogene)): biochemical pActivity 4.65
- FTL (ferritin light chain): biochemical pActivity 4.5
- CYP1A2 (cytochrome P450 family 1 subfamily A member 2): biochemical pActivity 5.7

Compound: PD233270
